Organism: Homo sapiens
Source: Harmonizome dataset HMDB Metabolites of Enzymes
Set type: metabolite
Association: protein-metabolite associations by manual literature curation
Measurement: association by literature curation

Genes (34):
APOA1 APOA4 APOA5 APOB APOC3 APOE CD36 CEL CES1 CETP CPT1A CPT1B CPT2 DGAT1 DGAT2 LIPA LIPC LIPE LIPF LIPG LPL MGLL MOGAT1 MOGAT2 MOGAT3
MTTP P4HB PLB1 PNLIP PNLIPRP1 PNLIPRP2 PNPLA3 PNPLA4 SLC27A1

Gene list: TG(20:3(5Z,8Z,11Z)/20:4(8Z,11Z,14Z,17Z)/20:5(5Z,8Z,11Z,14Z,17Z))
Link: http://www.hmdb.ca/metabolites/HMDB51333
